# HOXD3 (homeobox D3)

Organism: Homo sapiens
Source: ChEA3 tissue library, ovary
Content: genes co-expressed with the factor in samples of this tissue

Co-expressed genes (300):
RP11-440J4.2 DENND10P1 CISH VDAC1P1 STAT6 VPS26BP1 SYNDIG1L SRP72P2 AC005033.6 RP13-644M16.1 C3orf85 AC007256.5 ATP6AP1L AC006195.2 RP11-106E7.1 RP11-671E7.1 MTCO3P31 ZIC3 AK2P2 RP1-224A6.8 LRRC34P1 RPEP3 KRTAP21-4P RP11-986E7.2 RP11-249L12.1
IMP3P2 CEACAMP6 RP11-409K15.1 RP11-184I16.3 GSTM3P2 AC009336.19 STARP1 MESTP3 CCDC42 PRSS41 IMMTP1 LIPT1P1 RP1-168P16.3 GZF1 RP11-622C24.1 RPL31P60 RPL23AP74 DBF4P1 ZNF774 RP11-62E14.2 KIAA1614 LDHAL6FP ACKR2 CRYZP1 TXLNB
CTD-2033D24.2 RP11-62C3.8 MPRIPP1 RP11-556O9.4 HNRNPCP1 HLA-J GAPDHP15 PTP4A2 ELL2P1 AKAP3 UPF3AP2 RPL7P52 WHAMMP2 RP11-126O22.9 PTTG3P RP11-420K14.6 LIPE RPS27P25 BRI3BPP1 AC018638.1 CGREF1 RS1 OR5P3 ALDH7A1P1 RP11-524L6.2
RP11-155G15.3 RP11-578F21.4 LHFPL4 RP3-468K18.7 RP11-311D14.1 HSP90AA4P KCTD16 CCDC28A ZNF732 RP11-1415C14.4 TBL1Y H3C9P EIF4BP6 RPL7P49 CTA-963H5.5 NKAIN3 TMEM14DP OR2L1P GLUD1P3 POLI YPEL4 PROB1 BNIP3P39 RBMX2P3 GPR149
RUSC1 EIF4BP3 MAGEA7P CYP2F1 ADAD2 PDZPH1P RBBP4P2 AC002429.5 RP11-402J7.2 MTCO1P28 THUMPD1P1 ENTR1P2 TRBV7-6 EGFL8 CTD-3105H18.14 RP11-8H2.1 AC074367.1 TRAPPC2P2 AFDN FTMT TMF1 LL0XNC01-221F2.2 SPATA32 CDK3 AL590235.1
GNAQP1 HOXD4 HNRNPA1P45 IFT70A GAS2L2 THA1P MRPL50P1 CD226 RP1-274L7.4 ACTR3BP3 SESN1 ASCL4 AHSP PRDX2P3 RPL12P3 RBPJP6 ACVRL1 RP11-459D20.1 SLC25A18P1 RP11-228G3.1 MTND5P13 RP11-507K13.4 VN1R38P DEFA5 MTND5P9
GRK7 LAIR2 RP11-505K9.3 RP11-274B18.3 RNF2P1 RP11-454P7.3 ATP5F1AP8 STRIP1 TBC1D3P4 RP11-81A1.8 KRT18P60 AC017081.1 AC017081.3 AC004158.1 STX18 FAM231A CYP2A7P1 RP11-632C17__A.1 RP11-606M12.1 LRRC37A6P RP11-701I24.1 RP11-313H3.1 BDP1 AC109486.1 MTCO3P43
AC159540.14 PPFIA4 CRACD FBXL13 POLR3DP1 RP11-134E15.2 RP11-344E13.1 ZC3H10 CD101 RP11-289A15.1 NAT16 OR56B3P RNF183 RP11-325P15.2 RPL4P6 SPATS2 TRGV2 RPL23AP7 NDUFA5P12 RAP1GAP OR2G2 OR6U2P AC073869.2 GATAD2B LOC102723475
AC002069.5 RP11-753G20.2 FKRP CIITA FAM231C RP11-77K12.5 CASP16P NPM1P30 DHRS12 MILR1 RRN3P3 FBXO39 RP11-25H11.1 HRK LMO7DN BRD9 LARGE1 SHROOM3 RP11-180P8.4 BRPF3 RP11-136C24.3 RPL32P33 AC108925.1 AL023875.1 AC136616.2
SREK1 C1orf167 GUCA1A FMR1 AL136097.1 PDCD5P1 NTAN1P2 AF238378.7 CTD-2616J11.11 BDP1P ZC3H4 HSPA12B ZNF442 PLPP4 PARP12 KCNC4 DNAI1 DTHD1 HMGN2P17 GRIK3 TRIM24 PITPNM3 EEF1A1P25 AC109829.2 XKRX
RP11-181C21.4 HID1 GMPR BCAM CNDP1 RP11-216M21.1 CHMP4BP1 RP11-526A4.1 ZFP69B ARHGEF10 NR2E3 ATE1 MTND1P10 ACTR3B P2RY4 SYT2 ZFPM2 GAPDHP55 MARK2P4 LINC02210 TRPS1 LGALS9 RP11-436M15.1 SNX18P10 CACNA1E
FOXE3 LAIR1 BAGE2 ZNF675 BLACE MED15 RP11-153M7.3 ZNF610 RP11-483E23.2 SLC22A25 GSN PCDHGB7 HTATSF1P1 IGLVI-70 FAM227A YBX1P2 RASSF6 PTGS1 USP36 RPS7P6 AC008280.1 RP11-244F12.1 PURA SMARCAL1 ZNF200
